microRNA set: GO0090026 positive regulation of monocyte chemotaxis
Species: Mus musculus
Database: miEAA, miRWalk GO mature

microRNAs (9):
mmu-miR-140-5p, mmu-miR-340-5p, mmu-miR-17-5p, mmu-miR-124-3p, mmu-miR-15a-5p, mmu-miR-149-5p, mmu-miR-9-5p, mmu-miR-34b-5p, mmu-miR-27b-3p
